Organism: Homo sapiens
Source: Enrichr library Jensen COMPARTMENTS
Set type: proteins located in a subcellular compartment
Resource: http://compartments.jensenlab.org/

Genes (22):
AFMID BGLAP C3W5P5 EBP ESAM EVC2 GDF6 HLA-A HLA-B MRS2 NAA10 NISCH PANX1 SELE SEMA3G SYMPK TLR1 TLR2 TLR3 TLR5 TLR7 TLR9

Gene list: Kibra-Ex-Mer complex
